Disease: Emotional Stress
Species: Homo sapiens
Database: DisGeNET, all sources
UMLS: C0086209
Class: Mental or Behavioral Dysfunction

Score below 0.1, mostly text-mined (25):
- KRT7 (keratin 7)
- TAL1 (TAL bHLH transcription factor 1, erythroid differentiation factor)
- SCLY (selenocysteine lyase)
- SLC6A4 (solute carrier family 6 member 4)
- CRH (corticotropin releasing hormone)
- HTR1A (5-hydroxytryptamine receptor 1A)
- KCNH2 (potassium voltage-gated channel subfamily H member 2)
- RYR2 (ryanodine receptor 2)
- BDNF (brain derived neurotrophic factor)
- DRD2 (dopamine receptor D2)
- RCAN1 (regulator of calcineurin 1)
- FOXO1 (forkhead box O1)
- NR3C1 (nuclear receptor subfamily 3 group C member 1)
- NRG1 (neuregulin 1)
- HTR2C (5-hydroxytryptamine receptor 2C)
- IL6 (interleukin 6)
- KCNQ1 (potassium voltage-gated channel subfamily Q member 1)
- LGALS3 (galectin 3)
- MSH2 (mutS homolog 2)
- POMC (proopiomelanocortin)
- GHS (Goldenhar syndrome)
- ARC (activity regulated cytoskeleton associated protein)
- TPH2 (tryptophan hydroxylase 2)
- PERCC1 (proline and glutamate rich with coiled coil 1)
- LOC110806262
